Gene list: pleuropulmonary
Species: Homo sapiens
Database: Harmonizome dataset GeneRIF Biological Term Annotations
Set type: biological term
Association: gene-biological term associations from literature-supported statements describing functions of genes
Measurement: association by literature curation

Genes (7):
- MYCN (MYCN proto-oncogene, bHLH transcription factor)
- DICER1 (dicer 1, ribonuclease III)
- TP53 (tumor protein p53)
- CTNNB1 (catenin beta 1)
- NAB2 (NGFI-A binding protein 2)
- STAT6 (signal transducer and activator of transcription 6)
- CCND1 (cyclin D1)
